# miR-425-5p

Organism: Homo sapiens
Source: LncTarD

Negatively regulated targets (2):
- TUG1 (taurine up-regulated 1): Osteosarcoma, interact with protein, WNT/beta-catenin signaling pathway(-);tumorigenesis(-); PMID 30986552
- MALAT1 (metastasis associated lung adenocarcinoma transcript 1): Osteosarcoma, interact with protein, WNT/beta-catenin signaling pathway(-);tumorigenesis(-); PMID 30986553
